Fc-epsilon receptor I signaling in mast cells
Homo sapiens, Harmonizome dataset PID Pathways

Link: http://public.ndexbio.org/#/network/86cd7795-6192-11e5-8ac5-06603eb7f303
Set type: pathway
Association: protein-pathway associations from curated pathways
Measurement: association by literature curation

Genes (57):
MAP3K1, SOS1, PLCG1, MAP2K4, PLA2G1B, S1PR1, RASA1, RELA, MAP2K2, PLD2, CBLB, PLA2G4A, LYN, LAT2, VAV1, NFKB1, DOK1, LCP2, PIK3R1, FCER1A, IKBKB, FOS, PRKCB, JUN, MS4A2,
GRB2, FCER1G, MAPK3, MAPK8, IKBKG, PXN, PIK3CA, WIPF1, HRAS, DUSP1, SHC1, PLPP1, PTPN11, CHUK, NFATC2, FER, BTK, PAK2, MAPK1, SPHK1, FYN, SYK, ITK, MAP2K1, LAT,
FCGR2B, RAF1, PTPN13, AKT1, CBL, MAP2K7, GAB2
